negative regulation of heart rate
Gallus gallus, Gene Ontology annotations

Any process that stops, prevents or reduces the frequency or rate of heart contraction.

Identifier: GO:0010459
Parent terms: is a regulation of heart rate; is a negative regulation of heart contraction
Aspect: biological process
Evidence codes: IBA biological aspect of ancestor; IEA electronic annotation

Genes annotated directly (3):
- PLN (phospholamban): involved in, IBA; IEA
- AGTR2 (angiotensin II receptor type 2): involved in, IEA
- RNLS (renalase, FAD-dependent amine oxidase): involved in, IEA
